Organism: Saccharomyces cerevisiae S288C
Source: Gene Ontology annotations
Aspect: biological process
Evidence codes: IBA biological aspect of ancestor; IDA direct assay; IEA electronic annotation; IGI genetic interaction; IMP mutant phenotype; IPI physical interaction

Genes annotated directly (19):
- CEX1 (COPI-interacting protein CEX1): involved in, IGI with TEF2 PMID:17203074; IGI with LOS1 PMID:17203074; IMP PMID:17203074; IPI with LOS1 PMID:17203074; 2 more
- CRM1 (exportin CRM1): acts upstream of or within, IDA PMID:36099418
- DBP5 (ATP-dependent RNA helicase DBP5): involved in, IDA PMID:31453808
- GLE1 (nucleoporin GLE1): involved in, IDA PMID:31453808
- LOS1 (Ran GTPase-binding protein LOS1): involved in, IMP PMID:9802895; IEA
- MEX67 (Mex67p): involved in, IMP PMID:29212662
- MTR2 (Mtr2p): involved in, IMP PMID:29212662
- NSP1 (FG-nucleoporin NSP1): involved in, IMP PMID:8524308
- NUP116 (FG-nucleoporin NUP116): involved in, IMP PMID:8524308; IMP PMID:9802895
- NUP133 (Nup133p): involved in, IMP PMID:8524308
- NUP145 (nucleocytoplasmic transporter NUP145): involved in, IMP PMID:8524308
- NUP49 (FG-nucleoporin NUP49): involved in, IMP PMID:8524308
- RNA1 (GTPase-activating protein RNA1): involved in, IGI with CEX1 PMID:22008473; IMP PMID:22008473
- SOL1 (Sol1p): involved in, IMP PMID:15454531; IEA
- SOL2 (Sol2p): involved in, IMP PMID:15454531; IEA
- TEF1 (translation elongation factor EF-1 alpha): involved in, IGI with TEF2 PMID:10766739; IGI with LOS1 PMID:10766739; IGI with ARC1 PMID:10766739; IGI with PUS1 PMID:10766739; 4 more
- TEF2 (translation elongation factor EF-1 alpha): involved in, IGI with TEF2 PMID:10766739; IGI with LOS1 PMID:10766739; IGI with ARC1 PMID:10766739; IGI with PUS1 PMID:10766739; 4 more
- UTP22 (rRNA-processing protein UTP22): involved in, IMP PMID:23194188
- UTP8 (Utp8p): involved in, IMP PMID:12794079

Further genes annotated to more specific terms (2):
MSN5, UTP9

GO term: tRNA export from nucleus
The directed movement of tRNA from the nucleus to the cytoplasm.
Identifier: GO:0006409
Synonyms: tRNA export from cell nucleus; tRNA export out of nucleus; tRNA transport from nucleus to cytoplasm; tRNA-nucleus export
Parent terms: is a RNA export from nucleus; is a tRNA transport
Child terms with annotated genes: tRNA re-export from nucleus (5)
